EPI-2305-1 (TNFSF9)
Homo sapiens, Harmonizome dataset NURSA Protein Complexes

Set type: protein complex
Association: protein-protein complex associations by identification of protein in complex recovered using IP-MS
Measurement: protein complex by immuno-precipitation followed by mass spectrometry

Genes (121):
- ACTG1 (actin gamma 1)
- ACTG2 (actin gamma 2, smooth muscle)
- AGRN (agrin)
- B3GLCT (beta 3-glucosyltransferase)
- CD27 (CD27 molecule)
- CD2BP2 (CD2 cytoplasmic tail binding protein 2)
- CDC5L (cell division cycle 5 like)
- CENPE (centromere protein E)
- CLNS1A (chloride nucleotide-sensitive channel 1A)
- COIL (coilin)
- DCD (dermcidin)
- DDX17 (DEAD-box helicase 17)
- DDX20 (DEAD-box helicase 20)
- DDX23 (DEAD-box helicase 23)
- DENND2B (DENN domain containing 2B)
- DHX15 (DEAH-box helicase 15)
- EFTUD2 (elongation factor Tu GTP binding domain containing 2)
- EIF4A2 (eukaryotic translation initiation factor 4A2)
- EXOSC4 (exosome component 4)
- FBL (fibrillarin rRNA 2'-O-methyltransferase)
- FLACC1 (flagellum associated containing coiled-coil domains 1)
- FNDC11 (fibronectin type III domain containing 11)
- FUS (FUS DNA/RNA binding protein)
- GAR1 (GAR1 ribonucleoprotein)
- GEMIN4 (gem nuclear organelle associated protein 4)
- GEMIN5 (gem nuclear organelle associated protein 5)
- GEMIN8 (gem nuclear organelle associated protein 8)
- GON4L (gon-4 like)
- H1-2 (H1.2 linker histone, cluster member)
- H1-6 (H1.6 linker histone, cluster member)
- HEATR1 (HEAT repeat containing 1)
- HNRNPR (heterogeneous nuclear ribonucleoprotein R)
- HNRNPU (heterogeneous nuclear ribonucleoprotein U)
- HNRNPUL1 (heterogeneous nuclear ribonucleoprotein U like 1)
- HSP90AB1 (heat shock protein 90 alpha family class B member 1)
- HSPA1B (heat shock protein family A (Hsp70) member 1B)
- HSPA1L (heat shock protein family A (Hsp70) member 1 like)
- HSPA2 (heat shock protein family A (Hsp70) member 2)
- HSPA5 (heat shock protein family A (Hsp70) member 5)
- HSPA6 (heat shock protein family A (Hsp70) member 6)
- HSPA8 (heat shock protein family A (Hsp70) member 8)
- LAMB1 (laminin subunit beta 1)
- LMNA (lamin A/C)
- LOC643355
- LSM11 (LSM11, U7 small nuclear RNA associated)
- LUC7L3 (LUC7 like 3 pre-mRNA splicing factor)
- MYBL1 (MYB proto-oncogene like 1)
- NCBP1 (nuclear cap binding protein subunit 1)
- NOLC1 (nucleolar and coiled-body phosphoprotein 1)
- NOP56 (NOP56 ribonucleoprotein)
- NOPCHAP1 (NOP protein chaperone 1)
- PCBP1 (poly(rC) binding protein 1)
- PDCD7 (programmed cell death 7)
- PGAM5 (PGAM family member 5, mitochondrial serine/threonine protein phosphatase)
- PLXNB1 (plexin B1)
- POLDIP3 (DNA polymerase delta interacting protein 3)
- PRMT5 (protein arginine methyltransferase 5)
- PRPF3 (pre-mRNA processing factor 3)
- PRPF31 (pre-mRNA processing factor 31)
- PRPF4 (pre-mRNA splicing tri-snRNP complex factor PRPF4)
- PRPF6 (pre-mRNA processing factor 6)
- PRPF8 (pre-mRNA processing factor 8)
- PTPN9 (protein tyrosine phosphatase non-receptor type 9)
- RBM17 (RNA binding motif protein 17)
- RBM39 (RNA binding motif protein 39)
- RBM42 (RNA binding motif protein 42)
- RBMX (RNA binding motif protein X-linked)
- RFC2 (replication factor C subunit 2)
- RIF1 (replication timing regulatory factor 1)
- RNPC3 (RNA binding region (RNP1, RRM) containing 3)
- RPL10A (ribosomal protein L10a)
- RPL13 (ribosomal protein L13)
- RPL7 (ribosomal protein L7)
- RPL7A (ribosomal protein L7a)
- RPL8 (ribosomal protein L8)
- RPLP0 (ribosomal protein lateral stalk subunit P0)
- RPS2 (ribosomal protein S2)
- RPS3 (ribosomal protein S3)
- RPS3A (ribosomal protein S3A)
- RPS4X (ribosomal protein S4 X-linked)
- RPS6 (ribosomal protein S6)
- RPS8 (ribosomal protein S8)
- SART1 (spliceosome associated factor 1, recruiter of U4/U6.U5 tri-snRNP)
- SF3A1 (splicing factor 3a subunit 1)
- SF3B1 (splicing factor 3b subunit 1)
- SF3B2 (splicing factor 3b subunit 2)
- SF3B3 (splicing factor 3b subunit 3)
- SF3B4 (splicing factor 3b subunit 4)
- SMN1 (survival of motor neuron 1, telomeric)
- SNRNP200 (small nuclear ribonucleoprotein U5 subunit 200)
- SNRNP27 (small nuclear ribonucleoprotein U4/U6.U5 subunit 27)
- SNRNP35 (small nuclear ribonucleoprotein U11/U12 subunit 35)
- SNRNP40 (small nuclear ribonucleoprotein U5 subunit 40)
- SNRNP48 (small nuclear ribonucleoprotein U11/U12 subunit 48)
- SNRNP70 (small nuclear ribonucleoprotein U1 subunit 70)
- SNRPA (small nuclear ribonucleoprotein polypeptide A)
- SNRPA1 (small nuclear ribonucleoprotein polypeptide A')
- SNRPB2 (small nuclear ribonucleoprotein polypeptide B2)
- SNRPD1 (small nuclear ribonucleoprotein D1 polypeptide)
- SNRPD3 (small nuclear ribonucleoprotein D3 polypeptide)
- SNRPN (small nuclear ribonucleoprotein polypeptide N)
- SRRM2 (serine/arginine repetitive matrix 2)
- STRAP (serine/threonine kinase receptor associated protein)
- TCOF1 (treacle ribosome biogenesis factor 1)
- TNRC6B (trinucleotide repeat containing adaptor 6B)
- TOE1 (target of EGR1, exonuclease)
- TOP2A (DNA topoisomerase II alpha)
- TRIM39 (tripartite motif containing 39)
- TUBA1C (tubulin alpha 1c)
- TUBA3E (tubulin alpha 3e)
- TUBB (tubulin beta class I)
- TUBB2A (tubulin beta 2A class IIa)
- TUBB4B (tubulin beta 4B class IVb)
- TUBB6 (tubulin beta 6 class V)
- TUBB7P (tubulin beta 7 pseudogene)
- UNC13A (unc-13 homolog A)
- UNC80 (unc-80 subunit of NALCN channel complex)
- USP39 (ubiquitin specific peptidase 39)
- VWA8 (von Willebrand factor A domain containing 8)
- WDR77 (WD repeat domain 77)
- ZGPAT (zinc finger CCCH-type and G-patch domain containing)
